synapse
Mus musculus, miEAA, miRPathDB GO Cellular component mature

microRNAs (9):
- mmu-miR-3097-5p
- mmu-miR-3964
- mmu-miR-208b-3p
- mmu-miR-1b-3p
- mmu-miR-208a-3p
- mmu-miR-2861
- mmu-miR-499-5p
- mmu-miR-1949
- mmu-miR-471-3p
